Gene set: piperine CTD 00000442
Species: Homo sapiens
Database: Enrichr library DSigDB
Set type: genes related to a drug: targets, kinase assay hits, perturbation signatures and literature links
Resource: http://tanlab.ucdenver.edu/DSigDB/DSigDBv1.0/

Genes (38):
ABCB1, AHR, ATAD5, ATF2, BRCA1, CREB1, CSF2, CYP1A1, CYP3A4, ESR1, FOS, HPGD, IL1B, IL6, JUN, MAPK1, MAPK3, MMP14, MMP2, MMP9, NCOA1, NFE2L2, NFKB1, NFKBIA, NPC1,
NR0B1, NR1H4, NR1I2, PPARG, PRKCA, RAB9A, REL, RELA, SMN1, SMN2, TNF, UGDH, UTRN
